# Variable Expressivity

Organism: Homo sapiens
Source: Harmonizome dataset DisGeNET Gene-Phenotype Associations
Set type: phenotype
Association: gene-phenotype associations curated from genetic association studies
Measurement: genetic association by data aggregation from genome-wide association and other genetic association studies

A variable severity of phenotypic features. (Human Phenotype Ontology, HP_0003828)

Genes (309):
MYOT, AARS1, TBCD, ASAH1, MT-CO1, DNM1L, KIF5C, SHH, CDON, NLRP3, ZBTB18, SPTAN1, WWOX, KCNQ5, DHDDS, TTN, NUP107, GLI3, BCS1L, EYA1, HAVCR2, SMARCB1, EPHB4, DEGS1, PSAP,
FGFR2, RBCK1, KIF1A, TSEN15, GM2A, CSPP1, PHACTR1, RNASEH2B, NFKB1, TRPV4, SCN4A, RMND1, POLG, SGCA, BACH2, EGR2, STX1B, COQ8A, HGSNAT, PDHX, REEP1, TH, QDPR, COL6A1, GRHPR,
MPC1, TNFRSF11A, NDUFAF1, PFKM, PTCH2, HSD11B2, PIGA, COL4A1, MECR, POMT2, CAV1, DPM1, SCN2A, GMPPB, NEUROD2, ALAS2, MAPKBP1, ORAI1, NPHS2, KIF11, GLI2, AFG3L2, CLPX, KRT14, SFXN4,
POMT1, F2, CFD, FGF12, F7, NUBPL, TENM4, MT-ND1, SLC5A7, SLC25A46, METTL23, MFN2, SCN9A, VEGFC, SAMHD1, SLC52A2, STIM1, CANT1, LAMA1, COL4A2, TUBB4A, KCNMA1, ROGDI, RPS29, FKRP,
PIGS, GP6, NFKB2, NAA10, ATL1, SLX4, GTPBP3, WDR26, TRNT1, TWIST1, GDF6, ACTN4, CFAP53, PTPRO, GRIN2A, DARS2, MYH2, TUBB3, KRT81, GFPT1, GABRB2, MT-CO3, RARS2, PAX3, PIGH,
TBCK, ALX4, BCORL1, PAK3, GYG1, EHHADH, C19orf12, CD70, ATP6AP2, NDUFA1, CD27, HARS1, CLCN2, CYP2U1, GTPBP2, GJB6, VPS13D, PAX2, FKTN, PTCHD1, SPAST, PAFAH1B1, TBC1D24, CD3E, GATA1,
AGK, CIT, LAMB1, FIG4, ANTXR2, ARL6, SLC3A1, PPCS, MITF, LZTR1, MATR3, TPM2, GCH1, DAG1, EXOSC2, SUFU, SPR, MYH7, TUBG1, SPG21, GFI1B, SELENON, CACNA2D2, TUBB2A, MRE11,
TK2, PROC, PTCH1, SLC10A2, MAPK8IP3, SLC5A2, FOXP3, ANO5, PITX2, MRPS7, GLE1, KRT83, SURF1, MT-CYB, KRT86, SGPL1, LMNA, VWF, TMEM106B, STXBP1, NIPA1, TRIT1, DLD, PIGN, PEX10,
LAMA2, PLAA, PBX1, SLC25A26, MEGF10, CNKSR2, NRIP1, MRPL44, IBA57, CLTC, SIX3, SIX1, CREBBP, RARS1, ACTA1, CHRNE, AGRN, NDUFAF6, EBP, ADA2, PNPLA2, MCM2, MT-CO2, COL6A3, FBXO38,
SLC30A10, HYCC1, IFIH1, MPDZ, NEFH, VAMP1, GNAS, FOXE3, B2M, ADD3, HDAC8, GANAB, KLHL41, CD164, ERCC5, SLC17A8, CD3G, SCNN1A, SH3KBP1, F10, KANSL1, MT-ND6, GRIA4, TPM3, STAT2,
CHRNA1, TUBB2B, SLC2A1, NDUFS8, RTEL1, PRX, SERAC1, DZIP1L, TMEM126A, IARS1, SAMD9L, DHFR, MT-ND5, DPAGT1, CA5A, KCNA1, SF3B4, RHOBTB2, FBXO11, SLC7A9, MARS1, KRT5, NF2, NEFL, PEX2,
GRIN2B, ATP6V1A, CIC, POLG2, BICD2, ATP6AP1, RYR1, SETX, PRPS1, EXOSC3, GUCY1A1, APC, VCP, PURA, EP300, BBS9, PARN, FARS2, TNFRSF11B, ERCC1, STING1, MBTPS2, BRPF1, COL6A2, TAF13,
MTRFR, MPZ, TUBB6, PMP22, SCN1A, KIF14, EIF2S3, GPAA1, PRDM8

Link: https://www.disgenet.org/browser/0/1/0/C1861403
